Organism: Homo sapiens
Source: Gene Ontology annotations
Aspect: biological process
Evidence codes: IEA electronic annotation; ISS sequence or structural similarity

Genes annotated directly (3):
- KDM2B (lysine demethylase 2B): involved in, ISS; IEA
- TBX2 (T-box transcription factor 2): involved in, ISS; IEA
- TH (tyrosine hydroxylase): involved in, ISS; IEA

Genes annotated directly: involved in, IEA (4):
HIPK1, FZD5, HIPK2, FOXF2

Further genes annotated to more specific terms (10):
- WNT5A (Wnt family member 5A)
- WNT16 (Wnt family member 16)
- STRA6 (signaling receptor and transporter of retinol STRA6)
- PAX2 (paired box 2)
- TWIST1 (twist family bHLH transcription factor 1)
- SIX3 (SIX homeobox 3)
- SOX11 (SRY-box transcription factor 11)
- PROX1 (prospero homeobox 1)
- TFAP2A (transcription factor AP-2 alpha)
- PHACTR4 (phosphatase and actin regulator 4)

GO term: embryonic camera-type eye morphogenesis
The process in which the anatomical structures of the eye are generated and organized during embryonic development.
Identifier: GO:0048596
Parent terms: is a embryonic eye morphogenesis; part of embryonic camera-type eye development; part of camera-type eye morphogenesis
Child terms with annotated genes: optic vesicle morphogenesis (2); embryonic camera-type eye formation (9)
